Organism: Drosophila melanogaster
Source: Gene Ontology annotations
Aspect: molecular function
Evidence codes: IBA biological aspect of ancestor; IDA direct assay; IEA electronic annotation; ISS sequence or structural similarity

Genes annotated directly (1):
- Inos: enables, IDA PMID:11121586; IEA; IBA; ISS PMID:11121586

GO term: inositol-3-phosphate synthase activity
Catalysis of the reaction: D-glucose 6-phosphate = 1D-myo-inositol 3-phosphate. This reaction requires NAD, which dehydrogenates the CHOH group to CO at C-5 of the glucose 6-phosphate, making C-6 into an active methylene, able to condense with the aldehyde at C-1. Finally, the enzyme-bound NADH reconverts C-5 into the CHOH form.
Identifier: GO:0004512
Parent terms: is a intramolecular lyase activity
